Organism: Danio rerio
Source: Alliance of Genome Resources disease annotations
Evidence codes: IEA electronic annotation

Associated genes (1):
- slc6a5 (solute carrier family 6 member 5): implicated via orthology, IEA based on SLC6A5 (Hsa), Slc6a5 (Mmu)

Disease: hyperekplexia 3
A hyperekplexia that has material basis in homozygous or compound heterozygous mutation in the SLC6A5 gene on chromosome 11p15.
Identifier: DOID:0060698
Synonyms: HKPX3; SLC6A5-related condition
Parent terms: is a autosomal dominant disease; is a autosomal recessive disease; is a hyperekplexia
